Gene set: Crandall syndrome
Species: Homo sapiens
Database: Enrichr library Rare Diseases GeneRIF ARCHS4 Predictions
Set type: genes associated with a disease
Resource: https://www.ncbi.nlm.nih.gov/gene/about-generif

Genes (200):
HDLBP, ITGBL1, SLC39A13, CD151, GAS6, RCN3, TRAM2, RAB11FIP3, CDH11, TAS1R3, SLC35B2, RNF225, SH3BP4, LPAR1, KAZALD1, ADAMTSL1, COL6A1, WFIKKN1, CALD1, MRGPRF, BDNF, COL16A1, CCDC80, CGB7, B3GNT9,
RTEL1-TNFRSF6B, TMEM184A, OSMR, ADGRA2, TRIM41, CLMP, CD248, BMP1, TAGLN, FZR1, MMP14, NIBAN2, SSC5D, FRMD6, TEAD3, FKBP10, RHBDF1, SLC9A5, LMNA, P3H3, SCARF2, THY1, AFAP1, DDR2, ARHGDIA,
SEC61A1, TRIO, SERPINH1, SHC1, SH3PXD2A, PCDHGB5, PRRX2, IFFO1, FOXD1, FSTL1, ADAM9, CTB-60B18.10, HEG1, RNF224, E4F1, CALU, EMILIN1, TIMP2, SPOCK1, LAMC1, FLNA, COL12A1, LOXL2, LRP1, B3GALT4,
PAQR4, EME2, ACTN1, RECK, MMP2, RCE1, RAB11FIP5, TGFBI, LRRC24, FOXD4L4, SPARC, CSNK1D, CHPF, LENEP, GPC1, TMEM120B, FBN1, IGFBP4, DNASE1L2, MICAL2, COL1A1, CLIC4, MRC2, PLOD2, ITGA11,
COL1A2, GNG12, SYDE1, NDST1, PLOD1, LZTR1, LGALS1, ARSJ, MYO1C, RAI14, STC2, CIMAP1A, RABL6, MAP3K12, ITGB1, KIRREL1, ABL1, LRFN4, IGFBP6, MXRA8, ZNF276, FOXM1, P2RY11, VEGFC, PTGER1,
JMJD8, CNTNAP1, MARVELD1, FOXC2, SCARA3, MYOF, EXT1, GREM1, ZNF446, LAYN, MCCD1, PVR, COL5A1, BCAR1, OR6L2P, EFEMP2, GPR179, MFSD12, CAVIN1, CTU2, MSLNL, WNT5B, AJM1, LTBP2, VASN,
CKAP4, CRIM1, CDC42EP1, CREB3L1, NTN3, TIGD5, PDLIM7, ADAMTS2, GLIS2, PARVA, SLC39A7, MYL9, PTK7, PXDN, CCN2, THBS1, TPM4, EVC, TUBB6, PCOLCE, CHPF2, LAMB2, GALNT10, PEX39, LAMB1,
FSCN2, EHD2, CCND1, ACP4, POFUT2, ANKRD52, COL6A2, NT5E, LTBP1, ARHGEF17, SLC12A4, AC004980.7, DMPK, SPSB2, COL5A2, DKK3, ZNF79, FN1, TWIST2, GGCX, LOX, COL6A3, B4GALT2, SLFNL1, CCN1
